# AP-type membrane coat adaptor complex

Organism: Drosophila melanogaster
Source: Gene Ontology annotations
Aspect: cellular component
Evidence codes: IDA direct assay

Any of several heterotetrameric complexes that link clathrin (or another coat-forming molecule, as hypothesized for AP-3 and AP-4) to a membrane surface; they are found on coated pits and coated vesicles, and mediate sorting of cargo proteins into vesicles. Each AP complex contains two large (a beta and one of either an alpha, gamma, delta, or epsilon) subunits (110-130 kDa), a medium (mu) subunit (approximately 50 kDa), and a small (sigma) subunit (15-20 kDa).

Genes annotated directly (1):
- AP-1-2beta (Adaptor Protein complex 1/2, beta subunit): part of, IDA PMID:8006084

Further genes annotated to more specific terms (15):
- Afti (Aftiphilin)
- AP-1gamma (Adaptor Protein complex 1, gamma subunit)
- AP-1mu (Adaptor Protein complex 1, mu subunit)
- AP-1sigma (Adaptor Protein complex 1, sigma subunit)
- AP-2alpha (Adaptor Protein complex 2, alpha subunit)
- AP-2mu (Adaptor Protein complex 2, mu subunit)
- AP-2sigma (Adaptor Protein complex 2, sigma subunit)
- CG8176 (uncharacterized protein)
- cm (carmine)
- deltaCOP (Coat Protein (coatomer) delta)
- g (garnet)
- or (orange)
- rb (ruby)
- stnB (stoned B)
- VAChT (Vesicular acetylcholine transporter)

Identifier: GO:0030119
Parent terms: is a membrane protein complex; part of membrane coat
Child terms with annotated genes: AP-3 adaptor complex (4); clathrin adaptor complex (13)
